Organism: Caenorhabditis elegans
Source: Alliance of Genome Resources curated wild-type expression

Genes expressed here (1):
- dig-1 (Mesocentin): (Nematoda Life Stage, in situ reporter) PMID:16887823

Structure: SM1R.aap
Diagonal tail muscle cell of pedigree SM1R.aap.
Identifier: WBbt:0007301
Parent terms: is a post-embryonic cell; is a diagonal muscle right
